# Salivary Gland-endothelial Cell Of Lymphatic Vessel

Organism: Homo sapiens
Source: Enrichr library Tabula Sapiens
Set type: marker genes of a cell type
Resource: https://tabula-sapiens-portal.ds.czbiohub.org/

Genes (100):
RPL37, RPS14, RPS2, FOSB, ITM2B, RPS13, MT-ATP6, RPL9, RPL13A, SLPI, NFKBIA, ACTG1, RPS27A, FTH1, VIM, CCL21, RPS19, RPL18A, RPL21, RPL7A, RPL18, RPL12, ACKR1, TMSB4X, RPS9,
DDX5, RPS7, RPL41, RPS4X, RPS5, RPL32, MT-CO2, HLA-E, RPL5, RPL29, SPARCL1, JUN, RPS11, RPL3, RPL10A, RPL11, RACK1, RPLP1, RPS18, RPL30, RPS23, RPL34, RPS15A, HSP90AB1, MT-ND4,
EEF1A1, RPS24, RPL35A, RPL8, MT-CO3, RPS16, MT-ND3, RPS15, MT-CO1, RPS8, FOS, RPS20, RPL39, FTL, EIF1, DEFB1, TMSB10, PTMA, S100A6, MT-ND5, FAU, RPS28, RPS29, B2M, RPL36,
ZFP36, RPL37A, CD74, RPLP2, IFITM3, MT-ND1, MT-ND2, RPL28, ICAM1, RPL15, HSP90AA1, RPS6, RPS3A, RPS3, POSTN, FABP4, MGP, MT-CYB, SELE, TPT1, RPL19, RPL6, H3-3B, RPS27, RPS21
